Organism: Homo sapiens
Source: Harmonizome dataset PFOCR Pathway Figure Associations 2024
Set type: pathway
Association: protein-pathway associations extracted from figures in published literature
Measurement: association by literature curation

Genes (26):
- IK (IK cytokine)
- MAPK12 (mitogen-activated protein kinase 12)
- GNAL (G protein subunit alpha L)
- JUN (Jun proto-oncogene, AP-1 transcription factor subunit)
- VAMP4 (vesicle associated membrane protein 4)
- PLAG1 (PLAG1 zinc finger)
- OXT (oxytocin/neurophysin I prepropeptide)
- MCM4 (minichromosome maintenance complex component 4)
- COL1A1 (collagen type I alpha 1 chain)
- DEDD (death effector domain containing)
- ATP2A2 (ATPase sarcoplasmic/endoplasmic reticulum Ca2+ transporting 2)
- VRK1 (VRK serine/threonine kinase 1)
- LPP (LIM domain containing preferred translocation partner in lipoma)
- FAS (Fas cell surface death receptor)
- MAP3K8 (mitogen-activated protein kinase kinase kinase 8)
- IER3 (immediate early response 3)
- CPB2 (carboxypeptidase B2)
- CRHR2 (corticotropin releasing hormone receptor 2)
- STAT3 (signal transducer and activator of transcription 3)
- CHKA (choline kinase alpha)
- GDF15 (growth differentiation factor 15)
- EBI3 (Epstein-Barr virus induced 3)
- ABCB11 (ATP binding cassette subfamily B member 11)
- BATF (basic leucine zipper ATF-like transcription factor)
- CDC27 (cell division cycle 27)
- TAF4B (TATA-box binding protein associated factor 4b)

Set: PMC3171751__F3
Altered gene expression during pressure overload hypertrophy (Pathway Figure Optical Character Recognition, )
Study: PMC3171751
Link: https://pfocr.wikipathways.org/figures/PMC3171751__F3.html
